mechanosensory behavior
Danio rerio, ZFIN single-gene phenotypes, by affected structure or process

Behavior that is dependent upon the sensation of a mechanical stimulus.

Identifier: GO:0007638
Synonyms: behavioral response to mechanical stimulus; behavioural response to mechanical stimulus; mechanosensory behaviour
Parent terms: is a behavior; part of response to mechanical stimulus
Child terms with annotated genes: auditory behavior (16)
Aspect: biological process

Genes whose perturbation gives this phenotype (18):
- atp1a2a (ATPase Na+/K+ transporting subunit alpha 2a): (process quality) TU + MO1-atp1a2a ZDB-PUB-121102-40
- atp2a1 (ATPase sarcoplasmic/endoplasmic reticulum Ca2+ transporting 1): (process quality) atp2a1<dta5/dta5> (TL, TU) ZDB-PUB-100614-30; (process quality) atp2a1<dta5/+> (TL, TU) ZDB-PUB-100614-30
- ccdc78 (coiled-coil domain containing 78): (disrupted) AB + MO1-ccdc78 ZDB-PUB-120724-21
- cnnm2a (cyclin and CBS domain divalent metal cation transport mediator 2a): (disrupted) TL + MO1-cnnm2a ZDB-PUB-140513-217
- cnnm2b (cyclin and CBS domain divalent metal cation transport mediator 2b): (disrupted) TL + MO1-cnnm2b ZDB-PUB-140513-217
- dhx37 (DEAH-box helicase 37): (process quality) dhx37<nig1/nig1> ZDB-PUB-130923-2; (process quality) WT + MO2-dhx37 ZDB-PUB-130923-2; (process quality) WT + MO1-dhx37 ZDB-PUB-130923-2
- glra1 (glycine receptor, alpha 1): (process quality) WT + MO4-glra1 ZDB-PUB-130923-2
- glra3 (glycine receptor, alpha 3): (process quality) WT + MO1-glra3 ZDB-PUB-130923-2
- glra4a (glycine receptor, alpha 4a): (process quality) WT + MO2-glra4a ZDB-PUB-130923-2
- glrbb (glycine receptor, beta b): (process quality) WT + MO3-glrbb ZDB-PUB-130923-2
- glrx2 (glutaredoxin 2): (disrupted) WT + MO1-glrx2 ZDB-PUB-111206-8
- mbnl2 (muscleblind-like splicing regulator 2): (disrupted) WT + MO4-mbnl2 ZDB-PUB-110214-19; (disrupted) WT + MO1-mbnl2 ZDB-PUB-110214-19; (disrupted) WT + MO2-mbnl2 ZDB-PUB-110214-19; 1 more
- nsfa (N-ethylmaleimide-sensitive factor a): (decreased process quality) nsfa<st53/+>; nsfa<zf3929/+> ZDB-PUB-230408-44; (decreased process quality) nsfa<zf3929/zf3929> ZDB-PUB-230408-44
- pigk (phosphatidylinositol glycan anchor biosynthesis, class K): (arrested) rw011aTg + MO1-pigk ZDB-PUB-100420-35; (arrested) pigk<tt261/tt261> ZDB-PUB-150703-15; (disrupted) WT + MO2-pigk ZDB-PUB-150703-15
- pigu (phosphatidylinositol glycan anchor biosynthesis, class U): (arrested) pigu<mi310/mi310> ZDB-PUB-100420-35; (arrested) rw011aTg + MO1-pigu ZDB-PUB-100420-35
- prkcg (protein kinase C, gamma): (disrupted) WT + MO1-prkcg ZDB-PUB-100614-18
- scn8aa (sodium channel, voltage gated, type VIII, alpha subunit a): (disrupted) scn8aa<mi89/mi89> ZDB-PUB-100317-26; (disrupted) scn8aa<mi130/mi130> ZDB-PUB-100317-26
- slc8a4a (solute carrier family 8 member 4a): (process quality) TU + MO1-slc8a4a ZDB-PUB-121102-40

Further genes annotated to more specific terms (16):
- ap2s1 (adaptor related protein complex 2 subunit sigma 1)
- bias
- celsr1a (cadherin EGF LAG seven-pass G-type receptor 1a)
- ush2a (Usher syndrome 2A (autosomal recessive, mild))
- myrf (myelin regulatory factor)
- casr (calcium sensing receptor)
- indc
- snoo
- fash
- prca
- pks1 (polyketide synthase 1)
- bltn
- dcc (DCC netrin 1 receptor)
- lrsp
- ildr1b (immunoglobulin like domain containing receptor 1b)
- cog4 (component of oligomeric golgi complex 4)
